Aicardi-Goutieres syndrome 5
Homo sapiens, Rat Genome Database disease ontology annotations

A Aicardi-Goutieres syndrome characterized by infantile-onset encephalopathy and intracranial calcifications, cerebrospinal fluid (CSF) lymphocytosis or chilblains, and negative investigations for common prenatal infections and that has material basis in homozygous or compound heterozygous mutation in the SAMHD1 gene on chromosome 20q11.23.

Identifier: DOID:0061359
Synonyms: AGS5
Parent terms: is a Aicardi-Goutieres syndrome; is a autosomal recessive disease
Evidence codes: EXP inferred from experiment; IAGP association of genotype and phenotype

Genes annotated directly (1):
- SAMHD1 (SAM and HD domain containing deoxynucleoside triphosphate triphosphohydrolase 1): EXP from CTD PMID:19525956; IAGP from ClinVar; IAGP from OMIM; 12 more
